Gene set: PMC6405761-41598 2019 39473 MOESM2 ESM.xlsx-U87 N5 2FC Down-Gene Name
Species: Homo sapiens
Database: Enrichr library Rummagene signatures
Study: PMC6405761
Set type: gene sets mined from supplementary tables of open-access papers
Resource: https://rummagene.com/

Labelled down (381):
AADAT ABCB11 ACKR3 ACTG2 ADAM12 ADAMTS15 ADAMTS16 ADAMTS9 AFF2 AGPS AGR2 AIF1L ALPK2 AMBP AMPH ANKRD1 AOAH APPL1 ARHGAP22 ARHGEF4 ARHGEF6 ARL4D ASPNAT ATP8B1 AUTS2
AVPR2 AXIN2 AZGP1 AZIN2 B3GALT5 B4GALNT4 BACH2 BDNF BGN BHLHE41 C1QL1 CA9 CACHD1 CACNG4 CADPS CALD1 CAVIN3 CCDC3 CCL2 CD180 CD24 CD70 CDH3 CELSR1 CHRNA9
CKB CLDN2 CMTM8 CNN1 CNTN1 COL11A1 COL12A1 COL14A1 COL1A1 COL2A1 COL8A2 COL9A2 COLGALT2 CPA4 CPA6 CREB3L1 CSF1R CSMD2 CUBN CXCL14 CXCR4 CYP24A1 CYS1 DACH1 DACT1
DAPK1 DBNDD1 DCBLD2 DCLK1 DHRS13 DLL1 DMBX1 DNAH9 DNM3 DRAXIN EBF1 EFEMP1 EFHD1 EFNA2 ELMOD1 EMILIN2 ENC1 EPHA5 EPHB3 ERFE ESPNL EXTL1 EZR F2R FABP7
FGF13 FGFR1 FGFR2 FGFR3 FHDC1 FHL2 FIBCD1 FILIP1L FNDC5 FOXC1 FOXP1 FPR1 FRZB FSD1 GADL1 GALNT16 GALNT17 GAREM2 GAS1 GASK1B GATA3 GDF6 GFAP GFRA1 GJB2
GJC1 GLI2 GLIS3 GLUL GPA33 GPC4 GPM6A GPM6B GPRC5B GREP1 GRIK2 GRIN2A GRIP1 GRM1 GSX2 GTF2F2 HAS3 HCN2 HHAT HHIP HHIPL1 HHIPL2 HMGA2 HOPX HPD
HS3ST3A1 HS3ST3B1 HS6ST2 HSPA12A IGFBP3 IGFL2 IGFL3 IGFL4 IL11 IL17D IL17RD IL6R ILDR2 INHBE INKA2 IQGAP2 IRX1 IRX2 IRX3 IRX4 IRX5 IRX6 ITGB4 JCAD KALRN
KANK4 KCNH1 KCTD4 KHDRBS3 KRT17 KRT23 KRT5 KRT6A KRT6B KRT6C KRT75 L1CAM LAMA1 LAPTM5 LEMD1 LMCD1 LMO4 LOXL3 LZTS1 MALT1 MAMLD1 MAP2 MARCHF10 MATN1 MATN3
MDFI MEST MFSD2A MGP MMP15 MMP17 MMP24 MMP28 MMP3 MMP7 MND1 MOXD1 MSI1 MYCL MYCLP1 MYLK MYORG NEDD9 NEXN NFIB NKAIN3 NKX2-1 NLGN4X NLGN4Y NOG
NPAS2 NRXN3 NTN1 NTRK2 OASL PALLD PAPLN PAX7 PBX3 PCOLCE2 PDE1C PDE3A PDGFRA PDGFRB PDIA5 PDZRN3 PGM2L1 PGM5 PHLDA1 PI15 PIPOX PKIB PLCB1 PLCE1 PLEKHG1
PLEKHS1 PLOD1 PLXDC1 PLXNA4 PMEPA1 POPDC1 POPDC3 PPP1R14C PRDM16 PRDM6 PRICKLE1 PRND PRRX1 PSD4 PTGER2 PTN PTPRG PTPRR PXDN QRFP RAB11FIP4 RAB39B RBM24 RGCC RGMA
RGS20 RLBP1 RNF144B RNF217 ROPN1 ROPN1B ROR1 ROS1 RPE65 RTL3 RTN4RL1 RUNX1T1 S100A2 SALL3 SAMD4A SCUBE3 SDC2 SEMA5B SEMA6A SEMA7A SEPTIN4 SEPTIN5 SERPINA12 SFN SFRP1
SFRP4 SH2D6 SH3RF2 SHC4 SHISA2 SIRPA SIRPB1 SIRPG SKIC8 SLC15A1 SLC16A14 SLC1A3 SLC27A6 SLC2A8 SLC30A10 SLC38A3 SLCO5A1 SNAI2 SNAP25 SOCS2 SORBS2 SOWAHD SOX1 SOX21 SP9
SPAG17 SPEG SPOCK1 SRPX2 STAC STAMBP STARD5 STXBP6 SULF2 SVIL SYNC SYTL2 SYTL5 TACR1 TENM4 TENT5B TEX15 TGFB3 TGFBI TGM4 THSD1 TKTL1 TLL1 TLL2 TLN2
TMEM63C TMTC1 TNFRSF19 TNIK TOB1 TOX3 TPM1 TRIM2 TRIM62 TRIM9 TRNP1 TSHR TSHZ1 TSHZ2 TTC9B TUBA4A UNC5C UST UXS1 VAV3 VIM VSNL1 VSTM2L WNT3 WNT5B
XKR4 ZNF395 ZNF423 ZNF503 ZNF536 ZNRF3
